# MBD2 (methyl-CpG binding domain protein 2) (part 2 of 3)

Organism: Homo sapiens
Source: GTRD 20.06
Method: at least one ChIP-seq meta-cluster of the factor in the promoter, -1000 to +100 bp from the transcription start site

Bound genes, continued:
ENSG00000255835, ENSG00000255916, ENSG00000255921, ENSG00000255949, ENSG00000256030, ENSG00000256073, ENSG00000256151, ENSG00000256206, ENSG00000256407, ENSG00000256566, ENSG00000256633, ENSG00000256646, ENSG00000256825, ENSG00000256861, ENSG00000256966, ENSG00000257052, ENSG00000257065, ENSG00000257135, ENSG00000257155, ENSG00000257199, ENSG00000257252, ENSG00000257303, ENSG00000257319, ENSG00000257341, ENSG00000257379,
ENSG00000257405, ENSG00000257512, ENSG00000257582, ENSG00000257599, ENSG00000257800, ENSG00000257954, ENSG00000258017, ENSG00000258101, ENSG00000258325, ENSG00000258376, ENSG00000258411, ENSG00000258469, ENSG00000258539, ENSG00000258569, ENSG00000258636, ENSG00000258674, ENSG00000258924, ENSG00000258957, ENSG00000258982, ENSG00000259031, ENSG00000259050, ENSG00000259053, ENSG00000259098, ENSG00000259140, ENSG00000259205,
ENSG00000259242, ENSG00000259285, ENSG00000259316, ENSG00000259346, ENSG00000259404, ENSG00000259461, ENSG00000259467, ENSG00000259475, ENSG00000259522, ENSG00000259562, ENSG00000259585, ENSG00000259609, ENSG00000259657, ENSG00000259707, ENSG00000259784, ENSG00000259788, ENSG00000259826, ENSG00000259863, ENSG00000259910, ENSG00000259943, ENSG00000259984, ENSG00000259990, ENSG00000260101, ENSG00000260165, ENSG00000260174,
ENSG00000260233, ENSG00000260274, ENSG00000260342, ENSG00000260352, ENSG00000260404, ENSG00000260443, ENSG00000260475, ENSG00000260519, ENSG00000260549, ENSG00000260572, ENSG00000260608, ENSG00000260735, ENSG00000260778, ENSG00000260892, ENSG00000260900, ENSG00000260927, ENSG00000260944, ENSG00000261067, ENSG00000261071, ENSG00000261130, ENSG00000261197, ENSG00000261202, ENSG00000261226, ENSG00000261227, ENSG00000261242,
ENSG00000261259, ENSG00000261420, ENSG00000261423, ENSG00000261459, ENSG00000261487, ENSG00000261553, ENSG00000261611, ENSG00000261614, ENSG00000262001, ENSG00000262099, ENSG00000262481, ENSG00000262587, ENSG00000262660, ENSG00000262670, ENSG00000262728, ENSG00000262879, ENSG00000263020, ENSG00000263063, ENSG00000263146, ENSG00000263212, ENSG00000263809, ENSG00000263884, ENSG00000263934, ENSG00000264148, ENSG00000264187,
ENSG00000264443, ENSG00000264538, ENSG00000264589, ENSG00000264668, ENSG00000264714, ENSG00000264772, ENSG00000264920, ENSG00000265690, ENSG00000265818, ENSG00000265897, ENSG00000266149, ENSG00000266302, ENSG00000266527, ENSG00000266865, ENSG00000266904, ENSG00000266933, ENSG00000266950, ENSG00000266969, ENSG00000267001, ENSG00000267002, ENSG00000267036, ENSG00000267110, ENSG00000267120, ENSG00000267140, ENSG00000267142,
ENSG00000267166, ENSG00000267174, ENSG00000267179, ENSG00000267188, ENSG00000267261, ENSG00000267265, ENSG00000267268, ENSG00000267278, ENSG00000267280, ENSG00000267282, ENSG00000267314, ENSG00000267321, ENSG00000267334, ENSG00000267336, ENSG00000267340, ENSG00000267348, ENSG00000267360, ENSG00000267395, ENSG00000267477, ENSG00000267533, ENSG00000267592, ENSG00000267640, ENSG00000267642, ENSG00000267676, ENSG00000267740,
ENSG00000267750, ENSG00000267751, ENSG00000267799, ENSG00000268049, ENSG00000268061, ENSG00000268107, ENSG00000268163, ENSG00000268230, ENSG00000268266, ENSG00000268361, ENSG00000268400, ENSG00000268750, ENSG00000268751, ENSG00000268784, ENSG00000268790, ENSG00000268858, ENSG00000268870, ENSG00000268889, ENSG00000268975, ENSG00000269026, ENSG00000269038, ENSG00000269107, ENSG00000269110, ENSG00000269307, ENSG00000269388,
ENSG00000269458, ENSG00000269469, ENSG00000269473, ENSG00000269476, ENSG00000269514, ENSG00000269533, ENSG00000269547, ENSG00000269580, ENSG00000269646, ENSG00000269859, ENSG00000270024, ENSG00000270136, ENSG00000270330, ENSG00000270504, ENSG00000270598, ENSG00000270610, ENSG00000270673, ENSG00000270705, ENSG00000270876, ENSG00000270929, ENSG00000271180, ENSG00000271380, ENSG00000271707, ENSG00000271711, ENSG00000271855,
ENSG00000271888, ENSG00000271991, ENSG00000272078, ENSG00000272086, ENSG00000272145, ENSG00000272154, ENSG00000272172, ENSG00000272273, ENSG00000272277, ENSG00000272297, ENSG00000272438, ENSG00000272459, ENSG00000272502, ENSG00000272556, ENSG00000272562, ENSG00000272617, ENSG00000272645, ENSG00000272662, ENSG00000272663, ENSG00000272677, ENSG00000272693, ENSG00000272752, ENSG00000272888, ENSG00000272916, ENSG00000273004,
ENSG00000273015, ENSG00000273179, ENSG00000273257, ENSG00000273269, ENSG00000273299, ENSG00000273340, ENSG00000273341, ENSG00000273345, ENSG00000273432, ENSG00000273654, ENSG00000273674, ENSG00000273750, ENSG00000273908, ENSG00000274259, ENSG00000274310, ENSG00000274396, ENSG00000274430, ENSG00000274760, ENSG00000274864, ENSG00000275198, ENSG00000275294, ENSG00000275674, ENSG00000276530, ENSG00000276576, ENSG00000276784,
ENSG00000276805, ENSG00000276859, ENSG00000277072, ENSG00000277108, ENSG00000277112, ENSG00000277119, ENSG00000277142, ENSG00000277542, ENSG00000277602, ENSG00000277694, ENSG00000277830, ENSG00000278013, ENSG00000278050, ENSG00000278144, ENSG00000278200, ENSG00000278404, ENSG00000278643, ENSG00000278822, ENSG00000278922, ENSG00000278934, ENSG00000278939, ENSG00000278952, ENSG00000278957, ENSG00000278966, ENSG00000278982,
ENSG00000279036, ENSG00000279048, ENSG00000279126, ENSG00000279140, ENSG00000279172, ENSG00000279255, ENSG00000279296, ENSG00000279363, ENSG00000279369, ENSG00000279422, ENSG00000279441, ENSG00000279444, ENSG00000279446, ENSG00000279491, ENSG00000279504, ENSG00000279539, ENSG00000279569, ENSG00000279579, ENSG00000279601, ENSG00000279611, ENSG00000279613, ENSG00000279617, ENSG00000279691, ENSG00000279725, ENSG00000279730,
ENSG00000279744, ENSG00000279753, ENSG00000279785, ENSG00000279799, ENSG00000279901, ENSG00000279930, ENSG00000279988, ENSG00000279993, ENSG00000280087, ENSG00000280104, ENSG00000280129, ENSG00000280161, ENSG00000280217, ENSG00000280407, ENSG00000280414, ENSG00000280426, ENSG00000280453, ENSG00000280571, ENSG00000280671, ENSG00000280734, ENSG00000280852, ENSG00000280987, ENSG00000281010, ENSG00000281311, ENSG00000281548,
ENSG00000281676, ENSG00000281769, ENSG00000281937, ENSG00000282024, ENSG00000282413, ENSG00000282836, ENSG00000282933, ENSG00000282988, ENSG00000282996, ENSG00000283010, ENSG00000283065, ENSG00000283143, ENSG00000283156, ENSG00000283201, ENSG00000283208, ENSG00000283277, ENSG00000283299, ENSG00000283352, ENSG00000283529, ENSG00000283549, ENSG00000283563, ENSG00000283577, ENSG00000283580, ENSG00000283590, ENSG00000283618,
ENSG00000283619, ENSG00000283635, ENTPD1-AS1, ENTPD6, ENTPD7, ENTR1, ENTREP2, ENTREP3, ENY2, EP400P1, EPB41, EPB41L3, EPC1, EPC1-AS1, EPC2, EPCAM, EPHA10, EPHA2, EPHA7, EPHA8, EPHB1, EPHB3, EPIC1, EPM2A-DT, EPM2AIP1,
EPN1, EPO, EPOR, EPRS1, EPS8, EPS8L1, EPS8L2, ERAL1, ERAP1, ERBB2, ERC1, ERC2, ERCC2, ERCC3, ERCC4, ERCC5, ERCC6L2, ERCC6L2-AS1, ERCC8, ERFE, ERG28, ERGIC1, ERH, ERI2, ERI3,
ERICH1, ERICH6B, ERLEC1, ERLIN2, ERMAP, ERN1, ERP44, ERV3-1, ERVE-5, ERVW-1, ESCO2, ESR2, ESRP2, ESRRG, ESS2, ESX1, ESYT1, ESYT2, ETAA1, ETF1, ETFA, ETFDH, ETFRF1P1, ETS2, ETV2,
ETV5, ETV6, ETV7, EVI5L, EVL, EVPL, EWSR1, EXD2, EXD3, EXOC2, EXOC3, EXOC3L4, EXOC4, EXOC7, EXOSC1, EXOSC2, EXOSC3, EXOSC4, EXOSC6, EXOSC8, EXT1, EYA2, EZH2, EZR, F11R,
F2R, F7, FAABTP, FAAH, FAAP24, FADS1, FADS2, FAF1, FAHD1, FAHD2A, FAIM2, FAM110A, FAM114A1, FAM117A, FAM117B, FAM120AOS, FAM120B, FAM131A, FAM131B-AS2, FAM133B, FAM135A, FAM135B, FAM138E, FAM13B, FAM149B1,
FAM156A, FAM161B, FAM162A, FAM168A, FAM174B, FAM178B, FAM181B, FAM185A, FAM193A, FAM193B, FAM204A, FAM20A, FAM20B, FAM20C, FAM216A, FAM217A, FAM217B, FAM21EP, FAM221B, FAM222A, FAM222B, FAM227A, FAM227B, FAM228B, FAM234B,
FAM237B, FAM32A, FAM3C, FAM43A, FAM53A, FAM76A, FAM78A, FAM86EP, FAM86HP, FAM86KP, FAN1, FANCA, FANCB, FANCD2, FANCD2OS, FANCI, FANCM, FANK1, FAR1, FARS2, FARSA, FASN, FASTK, FASTKD1, FASTKD3,
FASTKD4, FASTKD5, FAXDC2, FBH1, FBLN1, FBLN2, FBLN7, FBN1, FBP1, FBRS, FBRSL1, FBXL14, FBXL18, FBXL19, FBXL19-AS1, FBXL20, FBXL3, FBXL8, FBXL9P, FBXO11, FBXO15, FBXO16, FBXO17, FBXO2, FBXO22,
FBXO24, FBXO27, FBXO28, FBXO30, FBXO32, FBXO33, FBXO34, FBXO34-AS1, FBXO38, FBXO39, FBXO44, FBXO45, FBXO46, FBXO48, FBXO5, FBXW11, FBXW2, FBXW7, FBXW8, FCHO1, FCHSD2, FDFT1, FDPS, FDXR, FEM1A,
FEM1B, FEN1, FER, FER1L4, FES, FEZF1-AS1, FEZF2, FGD5-AS1, FGD5P1, FGD6, FGF12, FGF13, FGF14, FGF14-AS2, FGF14-IT1, FGF18, FGF19, FGF20, FGF3, FGF5, FGF8, FGFR2, FGFR4, FHIP1A, FHIP1A-DT,
FHIT, FHL2, FHL3, FHOD1, FICD, FILIP1L, FIZ1, FKBP11, FKBP14, FKBP15, FKBP1C, FKBP2, FKBP3, FKBP4, FKBP5, FKBP6, FKBP8, FLAD1, FLCN, FLG-AS1, FLII, FLNA, FLNC, FLOT1, FLRT2,
FLRT2-AS1, FLT4, FLYWCH1, FLYWCH2, FMC1-LUC7L2, FMN1, FMN2, FMNL3, FMO9P, FN3KRP, FNBP1, FNDC1, FNDC10, FNDC11, FNDC3B, FNDC5, FNIP2, FNTA, FO704657.1, FOS, FOSL1, FOSL2, FOXA1, FOXA3, FOXB2,
FOXD3, FOXD3-AS1, FOXE1, FOXF2, FOXI1, FOXJ1, FOXJ3, FOXK2, FOXN2, FOXO1B, FOXO3, FOXO3B, FOXP2, FOXR1, FOXRED1, FPGS, FRAT1, FRAT2, FREM2, FRG1CP, FRG1FP, FRG1HP, FRMD4B, FRMD5, FRMD6,
FRS2, FRYL, FSCN1, FSIP1, FSIP2, FST, FSTL1, FTH1, FTH1P10, FTL, FTMT, FTSJ1, FUCA2, FURIN, FUS, FUT8, FUZ, FXR2, FXYD5, FXYD6-AS1, FYCO1, FYN, FYTTD1, FZD10-AS1, FZD7,
G2E3, G3BP1, G6PC3, G6PD, GABARAPL3, GABBR1, GABPB2, GABRA4, GABRA5, GABRB1, GABRD, GABRE, GADD45A, GADD45B, GAK, GAL, GALC, GALE, GALK2, GALM, GALNS, GALNT10, GALNT18, GALNT9, GALNTL6,
GALP, GALR1, GALR2, GALT, GANAB, GAPDH, GAPVD1, GAREM2, GARIN5A, GARNL3, GARRE1, GARS1, GART, GAS5, GAS6, GAS6-DT, GAS7, GASK1B-AS1, GATA2, GATA3, GATA3-AS1, GATAD2A, GATAD2B, GATB, GATC,
GATM, GBA1, GBA1LP, GBE1, GBF1, GBX1, GCATP1, GCC2, GCDH, GCGR, GCH1, GCM2, GCN1, GCNT2, GCSAML, GDAP1, GDE1, GDF10, GDF15, GDF6, GDF9, GDI2, GDNF, GEMIN4, GEMIN6,
GEMIN7, GET3, GET4, GFAP, GFI1B, GFM1, GFM2, GFOD1, GFPT1, GFPT2, GFRA2, GFUS, GGA2, GGACT, GGCT, GGPS1, GGTA2P, GHITM, GID4, GID8, GIGYF1, GIHCG, GIN1, GINS2, GINS4,
GIPC1, GIRGL, GJA3, GJB2, GJC1, GJD2, GJD2-DT, GK, GLA, GLCCI1, GLDN, GLG1, GLI2, GLI3, GLI4, GLIS1, GLIS3, GLMN, GLMP, GLO1, GLOD4, GLRX2, GLRX3, GLRX5, GLS,
GLT1D1, GLTC1, GLUD1P3, GLUL, GLYR1, GMDS, GMFG, GMIP, GMNN, GMPPA, GMPPB, GMPR2, GNA12, GNAI3, GNAL, GNAS, GNAS-AS1, GNAZ, GNB1L, GNB2, GNG3, GNG5, GNL1, GNL3, GNMT,
GNPTG, GOLGA1, GOLGB1, GOLM2, GOLPH3, GOLPH3L, GOLT1B, GORASP1, GORASP2, GOSR1, GOT1, GOT1-DT, GOT2, GP1BB, GP6, GPALPP1, GPANK1, GPATCH2, GPATCH2L, GPBP1L1, GPC1, GPC1-AS1, GPC2, GPC3, GPER1,
GPHRA, GPHRB, GPKOW, GPM6B, GPN3, GPR107, GPR108, GPR12, GPR135, GPR137, GPR137C, GPR139, GPR155, GPR158, GPR176, GPR180, GPR199P, GPR27, GPR3, GPR39, GPR75, GPR75-ASB3, GPRC5A, GPRC5B, GPS2,
GPSM3, GPT2, GPX7, GRAMD1B, GRAMD4, GRAP2, GRB10, GREB1, GREM1, GREM1-AS1, GRHL1, GRHL2, GRHL2-DT, GRHL3, GRIA2, GRID1, GRIK1-AS3, GRIN1, GRIN2C, GRIN3B, GRIPAP1, GRK1, GRK4, GRK6, GRM5,
GRM8, GRN, GRPEL1, GRSF1, GSC2, GSDMD, GSE1, GSG1L, GSK3A, GSK3B, GSK3B-DT, GSPT1, GSTCD, GSTM1, GSTO1, GSTO2, GSTP1, GSTZ1, GSX1, GTF2A1, GTF2A1-AS1, GTF2A1L, GTF2A2, GTF2B, GTF2F2,
GTF2H3, GTF2H4, GTF2I, GTF2IP12, GTF2IP4, GTF2IRD1, GTF3C1, GTF3C3, GTF3C5, GTF3C6, GTPBP1, GTPBP2, GTPBP3, GTPBP4, GTPBP6, GTSE1, GTSE1-DT, GTSF1, GUCD1, GUF1, GUSB, GUSBP1, GUSBP2, GUSBP5, GXYLT1,
GYPB, GYPE, GYS1, GZF1, H1-10, H1-2, H1-3, H1-4, H1-5, H2AC10P, H2AC11, H2AC12, H2AC13, H2AC14, H2AC15, H2AC16, H2AC17, H2AC20, H2AC21, H2AC25, H2AC4, H2AC6, H2AC7, H2AC8, H2AJ,
H2AX, H2AZ1, H2AZ2, H2AZ2-DT, H2BC10, H2BC11, H2BC12, H2BC13, H2BC15, H2BC16P, H2BC17, H2BC18, H2BC21, H2BC26, H2BC4, H2BC5, H2BC6, H2BC7, H2BC8, H2BC9, H3-3A, H3-3B, H3-5, H3C1, H3C10,
H3C11, H3C12, H3C13, H3C4, H3C7, H3C8, H4C1, H4C11, H4C12, H4C16, H4C2, H4C3, H4C4, H4C5, H4C6, H4C8, H6PD, HAAO, HABP4, HACL1, HAGH, HAGLR, HAP1, HAPLN4, HAPSTR1,
HAPSTR2, HAR1B, HARS1, HARS2, HAS1, HAS3, HASPIN, HAUS1, HAUS5, HAUS5-DT, HAUS6, HAUS7, HAUS8, HAVCR2, HBM, HBP1, HBQ1, HBS1L, HCFC1R1, HCG4P8, HCN1, HCN4, HDAC1, HDAC2, HDAC4,
HDAC4-AS1, HDAC6, HDAC7, HDAC8, HDGF, HDGFL2, HDHD5, HDHD5-AS1, HECTD3, HECTD4, HECW1, HELQ, HELZ2, HEMGN, HEMK1, HEMK2, HEPH, HERC1, HERC3, HERPUD1, HERPUD2, HERPUD2-AS1, HES1, HES2, HES5,
HEXD, HEXIM1, HEXIM2, HEXIM2-AS2, HGH1, HGS, HHEX, HIBADH, HIC1, HIF1A, HIGD1A, HIGD2A, HIGD2B, HIKESHI, HINFP, HINT2, HIP1, HIPK1, HIPK1-AS1, HIPK3, HIRA, HIRIP3, HIST1H3B, HIST1H3C, HIVEP1,
HJURP, HK1, HK2, HK2-DT, HLA-DPA1, HLA-DPB1, HLA-F-AS1, HLF, HLTF, HLTF-AS1, HMBOX1, HMBS, HMCN2, HMG20A, HMG20B, HMGA1, HMGA2, HMGB1, HMGB2, HMGB3, HMGB3P22, HMGCL, HMGCR, HMGCS1, HMGN1,
HMGN1P32, HMGXB3, HMMR, HMOX2, HMX1, HMX3, HNRNPA1, HNRNPA2B1, HNRNPA3, HNRNPAB, HNRNPC, HNRNPD, HNRNPH1, HNRNPH2, HNRNPH3, HNRNPK, HNRNPL, HNRNPLL, HNRNPM, HNRNPR, HNRNPUL1, HOMEZ, HOOK2, HORMAD1, HOTAIR,
HOTAIRM1, HOXA6, HOXA7, HOXA9, HOXB7, HOXB8, HOXB9, HOXC-AS1, HOXC-AS2, HOXC9, HOXD1, HOXD10, HOXD3, HOXD8, HPCAL1, HPF1, HPS4, HRAS, HRH2, HS3ST2, HS3ST3B1, HS3ST6, HSCB, HSD11B1L, HSD17B11,
HSD17B8, HSD52, HSF2, HSF2BP, HSF4, HSF5, HSH2D, HSP90AA1, HSP90AB1, HSP90B1, HSPA12B, HSPA13, HSPA14, HSPA1A, HSPA1B, HSPA1L, HSPA2, HSPA2-AS1, HSPA4, HSPA5, HSPA5-DT, HSPA8, HSPB6, HSPG2, HSPH1,
HTD2, HTR4, HTR5BP, HTRA1, HTRA2, HUS1, HYAL2, HYCC1, HYCC2, HYDIN, HYOU1, IAH1, IARS1, IARS2, IBTK, ICE1, ICE2, ID1, ID2, ID2-AS1, IDE, IDH3A, IDH3B, IDI1, IDUA,
IER2, IER3, IER5, IER5L, IFI27L1, IFRD1, IFRD2, IFT140, IFT20, IFT27, IFT38, IFT52, IFT56, IFT81, IFTAP, IGDCC3, IGF1R, IGF2-AS, IGF2BP1, IGF2BP3, IGF2R, IGFBPL1, IGFLR1, IGHMBP2, IGSF8,
IGSF9, IGSF9B, IHH, IK, IKBKG, IKZF1, IL12RB2, IL13, IL17B, IL1R1, IL20RA, IL23A, IL23R, IL40, IL5, IL6ST, IL6ST-DT, ILF2, ILF3, ILF3-DT, IMMP1L, IMMT, IMP3, IMP4, IMPDH2,
INAFM1, INAVA, INCENP, INF2, ING1, ING2, ING2-DT, ING3, ING5, INGX, INHA, INHBB, INO80B, INO80B-WBP1, INO80C, INO80E, INPP4B, INPP5B, INPP5F, INPP5K, INSL3, INSL6, INTS1, INTS11, INTS12,
INTS14, INTS3, INTS4, INTS5, INTS6, INTS6-AS1, INTS6P1, INTS9, INTU, INVS, IP6K1, IP6K2, IPO11, IPO4, IPO5, IPO7, IPO8, IPO9, IPO9-AS1, IPPK, IQANK1, IQCE, IQCH, IQGAP1, IQGAP2,
IQGAP3, IQSEC1, IRAK3, IREB2, IRF4, IRF6, IRF7, IRF8, IRGQ, IRS2, IRX1, IRX2, IRX4, IRX4-DT, ISCA1, ISCA2, ISG20, ISM2, ISOC2, IST1, ISY1, ISY1-RAB43, ISYNA1, ITCH, ITFG2,
ITFG2-AS1, ITGA3, ITGA4, ITGA9-AS1, ITGAE, ITGAV, ITGB1, ITGB1-DT, ITGB2, ITGB3BP, ITGB4, ITGB7, ITGB8, ITGB8-AS1, ITK, ITPKA, ITPKB, ITPKC, ITPR1, ITPR1-DT, ITPRIPL1, ITSN1, IVD, IVNS1ABP, IWS1,
IZUMO1, JAG2, JAGN1, JAK3, JAKMIP1, JAKMIP1-DT, JARID2, JARID2-AS1, JMJD4, JMJD6, JMJD8, JOSD2, JPH3, JPT1, JPT2, JPX, JRK, JRKL, JTB, JTB-DT, JUNB, JUND, JUP, KANK1, KANK3,
KANSL1, KANSL2, KANSL3, KANTR, KARS1, KASH5, KAT14, KAT6B, KAT7, KAT8, KATNAL1, KATNAL2, KATNB1, KATNIP, KBTBD12, KBTBD3, KBTBD4, KBTBD6, KBTBD6-DT, KBTBD7, KBTBD8, KCNA4, KCNAB2, KCNAB3, KCNB1,
KCNC1, KCNC3, KCNC4, KCND2, KCND3, KCNG2, KCNH5, KCNIP1, KCNIP2-AS1, KCNIP4, KCNJ4, KCNK1, KCNK10, KCNK12, KCNK13, KCNK4, KCNK4-CATSPERZ, KCNK6, KCNMA1, KCNN2, KCNQ1DN, KCNQ1OT1, KCNQ2, KCNQ4, KCNS2,
KCNS3, KCNT1, KCP, KCTD1, KCTD10, KCTD11, KCTD15, KCTD19, KCTD2, KCTD21, KCTD3, KCTD5, KCTD7, KCTD8, KCTD9, KDF1, KDM1A, KDM2A, KDM3A, KDM4A, KDM4B, KDM4D, KDM5B, KDM5C, KDM6B,
KEAP1, KEL, KGD4, KHDC4, KHNYN, KHSRP, KIAA0319L, KIAA0753, KIAA0930, KIAA1143, KIAA1191, KIAA1191P2, KIAA1549, KIAA1586, KIAA1614, KIAA1755, KIAA1958, KIAA2013, KIAA2013P1, KIF14, KIF15, KIF18B, KIF19, KIF1A, KIF1B,
KIF20A, KIF20B, KIF21A, KIF22, KIF27, KIF5B, KIFBP, KIFC1, KIFC3, KL, KLC1, KLC4, KLF4, KLF6, KLHDC10, KLHDC2, KLHDC4, KLHDC8A, KLHL17, KLHL20, KLHL24, KLHL25, KLHL26, KLHL27, KLHL35,
KLHL36, KLK15, KLK6, KLLN, KLRG1, KLRK1-AS1, KMT2B, KMT2E, KMT5A, KMT5AP2, KMT5AP3, KMT5B, KMT5C, KNTC1, KPNA2, KPNA4, KPNB1, KPNB1-DT, KPTN, KRABD3, KRABD5, KRIT1, KRR1, KRT16, KRT18P55,
KRT18P56, KRT19, KRT7, KRT7-AS, KRT81, KSR2, KY, KYAT1, L2HGDH, L3MBTL1, L3MBTL2, L3MBTL4, LACTB, LACTB2, LAD1, LAMA1, LAMA5, LAMP3, LAMTOR1, LAMTOR2, LAMTOR4, LAMTOR5, LAMTOR5-AS1, LANCL2, LARGE1,
LARP1, LARP4, LARP4B, LARP4B-DT, LARP7, LARS1, LARS2, LAS1L, LASP1, LAYN, LBH, LBHD2, LBR, LBX1-AS1, LBX2, LCA5, LCDR, LCLAT1, LCMT1, LCMT1-AS1, LCMT2, LDAH, LDHA, LDHAL6A, LDLR,
LDLRAD4, LEF1-AS1, LEKR1, LEMD1, LENG1, LENG8, LENG8-AS1, LEP, LEPR, LETM1, LETR1, LFNG, LGR4, LGR6, LHFPL4, LHX1, LHX3, LHX6, LIG1, LIMA1, LIMD2, LIMK1, LIMS2, LIN28B, LIN28B-AS1,
LIN37, LIN52, LIN54, LIN7C, LINC00052, LINC00200, LINC00216, LINC00240, LINC00261, LINC00336, LINC00339, LINC00355, LINC00454, LINC00467, LINC00471, LINC00473, LINC00485, LINC00554, LINC00567, LINC00605, LINC00624, LINC00642, LINC00652, LINC00662, LINC00667,
LINC00680, LINC00856, LINC00879, LINC00886, LINC00898, LINC00910, LINC00964, LINC01018, LINC01022, LINC01029, LINC01089, LINC01115, LINC01126, LINC01128, LINC01132, LINC01168, LINC01169, LINC01231, LINC01234, LINC01257, LINC01260, LINC01266, LINC01275, LINC01287, LINC01305,
LINC01336, LINC01347, LINC01356, LINC01381, LINC01391, LINC01409, LINC01431, LINC01433, LINC01446, LINC01503, LINC01511, LINC01524, LINC01547, LINC01555, LINC01569, LINC01572, LINC01606, LINC01635, LINC01667, LINC01679, LINC01750, LINC01767, LINC01778, LINC01781, LINC01925,
LINC01970, LINC02015, LINC02028, LINC02130, LINC02166, LINC02175, LINC02210, LINC02210-CRHR1, LINC02226, LINC02323, LINC02356, LINC02432, LINC02453, LINC02506, LINC02518, LINC02532, LINC02579, LINC02583, LINC02609, LINC02610, LINC02620, LINC02652, LINC02674, LINC02684, LINC02747,
LINC02772, LINC02777, LINC02851, LINC02875, LINC02950, LINC02981, LINC02987, LINC03008, LINC03011, LINC03146, LINGO1, LINS1, LIPE, LIPG, LITATS1, LIX1L-AS1, LLGL1, LLGL2, LLPH, LLPH-DT, LMAN2, LMAN2L, LMBR1, LMBR1L, LMBRD2,
LMCD1, LMF1, LMF2, LMLN, LMNA, LMNB2, LMNTD2, LMO1, LMO4, LMTK1, LMTK2, LMTK3, LMX1B, LMX1B-DT, LNC-LBCS, LNCATV, LNX2, LOC100129215, LOC100130357, LOC100130801, LOC100287148, LOC100287243, LOC100287290, LOC100288637, LOC100419928,
LOC100422497, LOC100506235, LOC100507053, LOC100507250, LOC100652758, LOC100996437, LOC101927572, LOC101927793, LOC101928053, LOC101928295, LOC101928499, LOC101929270, LOC102723324, LOC102724178, LOC105274304, LOC105369728, LOC105370532, LOC105370670, LOC105370777, LOC105370921, LOC105371083, LOC105371956, LOC105372068, LOC105372295, LOC105372430,
LOC105372480, LOC105372558, LOC105372705, LOC105372738, LOC105372969, LOC105372988, LOC105373496, LOC105374629, LOC105375303, LOC105375743, LOC105377134, LOC105377603, LOC105379109, LOC105379327, LOC107984851, LOC107984948, LOC107985532, LOC107986400, LOC107986951, LOC110467522, LOC112268270, LOC122526780, LOC124900179, LOC124900192, LOC124900229,
LOC124900275, LOC124901405, LOC124901449, LOC124902629, LOC124903629, LOC124903956, LOC124904154, LOC124904544, LOC124904631, LOC124904695, LOC124904701, LOC124904795, LOC124905258, LOC124906348, LOC124907880, LOC127814295, LOC317727, LOC400026, LOC400622, LOC401442, LOC646012, LOC791091, LOH12CR2, LONP1, LONRF1,
LPAR1, LPCAT1, LRATD2, LRCH4, LRFN2, LRFN4, LRFN5, LRIF1, LRIG1, LRIG2, LRIG2-DT, LRIG3, LRP1, LRP2BP, LRP4-AS1, LRP5, LRP6, LRPAP1, LRPPRC, LRRC1, LRRC10B, LRRC14, LRRC23, LRRC24, LRRC28,
LRRC3, LRRC3-DT, LRRC32, LRRC36, LRRC37A17P, LRRC3B, LRRC4, LRRC40, LRRC41, LRRC43, LRRC45, LRRC47, LRRC59, LRRC61, LRRC7, LRRC73, LRRC74B, LRRC8A, LRRCC1, LRRFIP2, LRSAM1, LSG1, LSM10, LSM14A, LSM4,
LSM5, LSM8, LSR, LTB4R, LTBP2, LTBP3, LTBP4, LTBR, LTN1, LTO1, LUC7L, LUC7L2, LUC7L3, LUCAT1, LUZP1, LY6H, LY6K, LY75, LY75-CD302, LYL1, LYNX1, LYPD5, LYPLAL1, LYPLAL1-DT, LYRM1,
LYRM2, LYRM4, LYRM7, LYSMD1, LYST, LZIC, LZTFL1, LZTR1, M1AP, M6PR, MACC1, MACO1, MACROD1, MACROD2, MAD1L1, MAD2L1BP, MAD2L2, MADCAM1, MADD, MAEA, MAEL, MAF, MAF1, MAFA, MAFB,
MAFG-AS1, MAFK, MAG, MAGI3, MAGOH, MAGOH-DT, MAGOHB, MAIP1, MAJIN, MAL, MALAT1, MALL, MALSU1, MAML1, MAN1A2, MAN1C1, MAN2A2, MAN2B1, MAN2C1, MANBAL, MANF, MANSC1, MAOA, MAP1LC3A, MAP1S,
MAP2K1, MAP2K2, MAP2K3, MAP2K5, MAP2K5-DT, MAP3K10, MAP3K11, MAP3K12, MAP3K13, MAP3K3, MAP3K7, MAP3K9, MAP3K9-DT, MAP4K1, MAP4K5, MAP6, MAP7D1, MAP7D2, MAPDA, MAPK10, MAPK13, MAPK8IP3, MAPK9, MAPKAP1, MAPKAPK5,
MAPKAPK5-AS1, MAPT-IT1, MARCHF2, MARCHF3, MARCHF6, MARCHF6-DT, MARK3, MARK4, MARS1, MARVELD2, MAST1, MAST4, MAT2A, MATCAP1, MATK, MATN1, MATR3, MAZ, MBD2, MBD3, MBD3L1, MBD6, MBOAT2, MBOAT7, MBTD1,
MBTPS2, MCCC2, MCEE, MCF2L2, MCL1, MCM10, MCM3AP, MCM4, MCM5, MCM6, MCM7, MCM8, MCM8-AS1, MCMDC2, MCRIP2, MCRS1, MDC1, MDFI, MDFIC, MDGA1, MDGA2, MDH1, MDH2, ME2, ME3,
MEAK7, MECP2, MED11, MED12L, MED14, MED15, MED16, MED18, MED19, MED20, MED22, MED23, MED24, MED25, MED27, MED29, MED30, MED4, MED6, MED7, MED8, MED9, MEF2A, MEGF6, MEGF9,
MEIOB, MEIS1, MELTF, MELTF-AS1, MEMO1, MEN1, MEPCE, MESD, MEST, MESTIT1, METAP2, METTL13, METTL15, METTL17, METTL21A, METTL23, METTL25, METTL2B, METTL3, METTL4, METTL8, METTL9, MEX3A, MEX3C, MFF,
MFF-DT, MFN2, MFSD1, MFSD11, MFSD12, MFSD2B, MFSD6, MGAT1, MGAT2, MGAT3, MGAT4A, MGAT4B, MGME1, MGP, MGRN1, MIA, MIA2, MIA2-AS1, MIA3, MIAT, MIB2, MICAL3, MICALL2, MICOS10, MICOS13,
MID1IP1, MIDEAS, MIDN, MIEF2, MIEN1, MIER2, MIGA1, MIIP, MIMS1, MIMT1, MINAR1, MINCR, MIPEPP3, MIR1225, MIR1228, MIR1237, MIR124-3, MIR1244-2, MIR126, MIR129-2, MIR1302-3, MIR130AHG, MIR142HG, MIR146B, MIR1538,
MIR17HG, MIR191, MIR193A, MIR194-1, MIR196A1, MIR203B, MIR210, MIR210HG, MIR219A2HG, MIR219B, MIR223HG, MIR22HG, MIR301B, MIR3124, MIR3143, MIR3150BHG, MIR3153, MIR3181, MIR3187, MIR3188, MIR3189, MIR3190, MIR3195, MIR3197, MIR320A,
MIR339, MIR3613, MIR3659HG, MIR375, MIR3913-1, MIR4285, MIR4449, MIR4453HG, MIR4458HG, MIR4479, MIR4482, MIR4492, MIR4519, MIR4521, MIR4522, MIR4530, MIR4632, MIR4648, MIR4690, MIR4727, MIR4729, MIR4754, MIR4766, MIR4999, MIR499B,
MIR5087, MIR5091, MIR5188, MIR5191, MIR550A2, MIR550B2, MIR5684, MIR574, MIR600HG, MIR6077, MIR638, MIR663B, MIR6726, MIR6765, MIR6775, MIR6794, MIR6811, MIR6853, MIR6855, MIR762HG, MIR8083, MIR9-3HG, MIS12, MIS18BP1, MITD1,
MITF, MIX23, MKI67, MKKS, MKNK1, MKNK2, MKRN1, MKRN2, MKRN3, MLEC, MLH1, MLLT1, MLLT10, MLNR, MLST8, MLYCD, MMACHC, MME, MMP17, MMP23B, MMP24OS, MMUT, MN1, MNAT1, MNS1,
MNT, MNX1, MNX1-AS2, MOB1A, MOB4, MOCS1, MOGAT3, MOGS, MON1A, MON2, MORC1, MORC2-AS1, MORC3, MORF4L1, MORF4L2, MORN2, MORN4, MOSPD1, MOSPD2, MOSPD3, MOV10L1, MPC1, MPHOSPH10, MPHOSPH8, MPHOSPH9,
MPLKIP, MPND, MPO, MPP2, MPPE1, MPPED1, MPPED2, MPRIP, MPV17, MPV17L, MPV17L2, MPZL1, MRFAP1, MRGPRG-AS1, MRM2, MRM3, MROH1, MROH6, MROH8, MRPL1, MRPL12, MRPL13, MRPL15, MRPL16, MRPL18,
MRPL19, MRPL2, MRPL20, MRPL20-AS1, MRPL21, MRPL22, MRPL24, MRPL28, MRPL3, MRPL30, MRPL32, MRPL36, MRPL37, MRPL39, MRPL4, MRPL40, MRPL44, MRPL46, MRPL47, MRPL48, MRPL50, MRPL51, MRPL53, MRPL54, MRPL55,
MRPL9, MRPS10, MRPS11, MRPS12, MRPS15, MRPS16, MRPS18B, MRPS18C, MRPS21, MRPS22, MRPS24, MRPS27, MRPS28, MRPS30, MRPS30-DT, MRPS31, MRPS33, MRPS34, MRTFA, MSANTD4, MSH2, MSH3, MSH5, MSH5-SAPCD1, MSL3,
MSLN, MSMO1, MSTO1, MSX1, MT1E, MT1JP, MT3, MTA1, MTA2, MTBP, MTCH1, MTCL1, MTCL2, MTERF3, MTERF4, MTF1, MTF2, MTFR2, MTG1, MTG2, MTHFD2L, MTHFR, MTHFSD, MTIF2, MTLN,
MTM1, MTMR10, MTMR12, MTMR14, MTMR4, MTMR9, MTNAP1, MTO1, MTOR, MTR, MTREX, MTRF1, MTRFR, MTRR, MTSS1, MTSS2, MTTP, MTUS1, MTX2, MUC5B, MUTYH, MVB12A, MVD, MVK, MXD1,
MXD4, MXI1, MXRA8, MYADM, MYBBP1A, MYBL1, MYC, MYCBP2, MYCN, MYEF2, MYH10, MYH11, MYH14, MYH9, MYH9-DT, MYL11, MYL12-AS1, MYL12A, MYL12B, MYL4, MYL5, MYL6, MYL6B, MYL6B-AS1, MYL9,
MYLIP, MYNN, MYO15B, MYO1C, MYO1H, MYO5B, MYO5C, MYO9B, MYORG, MYSM1, MZF1, MZT2A, MZT2B, NAA38, NAA50P2, NAA60, NAALADL2, NABP1, NABP2, NACA2, NACAD, NAGA, NAGK, NAGPA, NAGS,
NAIF1, NANOS3, NANS, NAP1L4, NAPA, NAPB, NAPEPLD, NAPG, NARF, NARF-AS2, NARS1, NASP, NAT1, NAT14, NAT16, NAV2, NAXD, NAXE, NAXEP1, NBAS, NBPF11, NBPF25P, NBR1, NCAM2, NCAPD2,
NCAPD3, NCAPH2, NCBP2, NCBP2AS2, NCBP3, NCDN, NCEH1, NCF4-AS1, NCK1, NCK1-DT, NCK2, NCLN, NCMAP, NCOA1, NCOA2, NCOR1, NCOR2, NDC1, NDC80, NDE1, NDOR1, NDRG4, NDST2, NDUFA10, NDUFA11,
NDUFA12, NDUFA13, NDUFA2, NDUFA5, NDUFA7, NDUFAB1, NDUFAF1, NDUFAF2, NDUFAF3, NDUFAF7, NDUFAF8, NDUFB1, NDUFB10, NDUFB11, NDUFB2, NDUFB3, NDUFB5, NDUFB6, NDUFB7, NDUFB9, NDUFC2, NDUFC2-KCTD14, NDUFS2, NDUFS3, NDUFS4,
NDUFS6, NDUFS7, NDUFS8, NDUFV1, NDUFV1-DT, NDUFV2-AS1, NDUFV3, NEAT1, NECAB1, NECTIN4, NEDD8, NEDD8-MDP1, NEFM, NEIL1, NEK10, NEK4, NEK7, NEK9, NELFA, NELFB, NELFE, NELL1, NEMP1, NEPRO-AS1, NET1,
NEU1, NEURL1, NEURL2, NEURL4, NEUROG2-AS1, NF2, NFASC, NFAT5, NFATC1, NFATC2, NFATC2IP, NFATC4, NFE2, NFE2L1, NFE2L1-DT, NFE2L2, NFIX, NFKBIA, NFKBIB, NFKBIL1, NFKBIZ, NFXL1, NFYA, NFYB, NFYC,
NGDN, NGFR, NGRN, NHLRC3, NHP2, NHSL3, NIBAN2, NID2, NIF3L1, NIFK, NIM1K, NINJ2, NIP7, NIPA2, NIPAL3, NKAIN4, NKAP, NKAPL, NKAPP1, NKD2, NKIRAS1, NKRF, NKX1-1, NKX2-1, NKX2-6,
NKX6-2, NLGN1, NLGN2, NLK, NMD3, NME1, NME1-NME2, NME6, NMNAT1, NMRAL1, NMRK2, NMT1, NNAT, NNMT, NOC2L, NOC2LP1, NOC4L, NOCT, NODAL, NOL10, NOL12, NOL6, NOL7, NOL8, NOLC1,
NOM1, NOP14, NOP16, NOP35P1, NOP53, NOP56, NOP58, NOPCHAP1, NORAD, NOS3, NOSIP, NOTCH1, NOTCH2, NOTCH3, NOTUM, NOVA1, NOVA1-DT, NOX4, NOX5, NOXA1, NOXO1, NPAS4, NPC1, NPC2, NPHP1,
NPHP4, NPIPB2, NPLOC4, NPM1, NPM2, NPTX1, NPTX2, NPW, NPY, NPY1R, NQO1, NQO1-DT, NR0B1, NR1D1, NR1H2, NR1H3, NR2C2, NR2E1, NR2F1-AS1, NR2F2-AS1, NR3C2, NR6A1, NRARP, NRAS, NRAV,
NRBP2, NRCAM, NRDC, NREPP2, NRF1, NRG1, NRG3, NRIP3, NRIP3-DT, NRL, NRN1, NRP1, NRP2, NRROS, NRSN1, NRXN1, NRXN2, NSA2, NSD1, NSD3, NSDHL, NSFL1C, NSG1, NSL1, NSMCE1,
NSMCE1-DT, NSMCE3, NSMF, NSRP1, NSUN6, NT5C1B, NT5DC2, NTAN1, NTAQ1, NTHL1, NTM-AS3, NTMT1, NTN4, NTNG1, NTRK1, NTRK3, NTSR1, NUBP1, NUBP2, NUBPL, NUCB1, NUCB1-AS1, NUCB2, NUCKS1, NUCLEOLIN,
NUDC, NUDCD1, NUDCD2, NUDCD3, NUDT1, NUDT11, NUDT13, NUDT15, NUDT16, NUDT16-DT, NUDT16L2P, NUDT18, NUDT2, NUDT21, NUDT4, NUF2, NUFIP1, NUFIP2, NUP107, NUP133, NUP153, NUP155, NUP188, NUP37, NUP54
